Organism: Homo sapiens
Source: ChEA3 tissue library, brain
Content: genes co-expressed with the factor in samples of this tissue

Co-expressed genes (300):
AP000351.3, GAPDHP54, AC018865.11, AC093162.3, FABP7P2, RP3-354J5.3, SLC25A6P5, RP11-70K10.2, RP11-281P11.1, PTGER4P2, DHRS3, KNOP1P3, TMEM72, ACTL7B, RP11-1259L22.2, BCRP4, SCML2P2, ACTG1P18, PGAM1P10, CTC-224D3.1, RP11-546B8.1, WDR88, LIPT1P1, PFN1P8, TSHR,
KRT18P4, KB-1907C4.2, RP6-127F18.2, BRD9P2, LOXL3, GAPDHP51, RP11-293G6__B.8, RP11-829H16.5, AC013264.1, RP11-777F6.3, PRAMEF31P, RP11-266L9.6, RFKP1, DCLRE1CP1, KB-226F1.4, RP11-1365D11.1, RP11-15J10.9, MTND2P17, RPL17P17, APBB3, RPS15AP3, BTBD10P2, SGO1P1, RP11-417N10.5, SI,
AC006994.1, LA16C-17H1.3, RP11-77K12.5, CTD-2235C13.1, EDA2R, CPT1B, TPMTP2, RP11-34P1.4, ZNF202, RP11-460E7.9, ZDHHC23, RP11-460E7.8, SF3B3, RRAGD, RP11-83A24.1, AC073072.1, GRID2, ATP5PBP7, OR7E26P, ZNF41, MTND1P11, RP11-180P8.5, NCF2, RP11-491H9.3, RP11-472F14.4,
AC004951.5, PCDH18, RPL35AP30, ANKS1B, GOSR2, RP11-624D20.1, RP11-106E7.1, QRFPR, DUS2, DNAJB13, GABRR2, RP11-108M9.5, KLHL10, RP11-357G3.2, OTOGL, TRAK1, KLHL13, EIF4A1P10, RP11-689J19.1, ERC1, MTCYBP32, NEB, RP11-454L9.2, AMYP1, DASS-161H22.6,
CD2, RP11-409K15.1, AC128677.3, EXOSC10, ERICH6, GAPDHP23, OSTCP4, RP11-700P18.1, MED15, RP11-220I1.4, TTC23L, KIDINS220, TMSB10P1, CRYZP1, IGLV1-44, RP11-468E2.1, COPS7A, IGLC2, IGHV4-4, RP11-694I15.7, LRRC4C, ANKZF1, GPR171, CTD-2562G15.2, CAP1P2,
IGHJ6, WDR49, SLC24A3, MRPS21P7, CTD-2266L18.1, SECTM1, FCGR2C, GAPDHP71, EEF1A1P4, IGLC3, LONRF1, CDRT4, CLCP1, CCL22, MTR, RP11-548K23.11, PKHD1, CPS1, UPK2, TMEM71, DENND4A, ICE1, IGLV2-11, MRPS21P8, VPS13C,
SLC25A19, CCL17, AC004985.12, IGHM, IGKV1-16, C1GALT1P1, BIRC7, HNRNPA1P72, MFSD2A, LRRC3B, RP11-137N23.1, RP11-762B21.5, IGLV1-47, SPRY3, AC016907.2, RIMKLA, PARP3, FAR2P4, RIMKLBP2, TMEM178B, PIGFP1, RP11-129B9.1, CLOCK, PZP2P, DNER,
C5, SLITRK2, BRAFP1, RP11-508N12.3, INKA2, DRC7, NBPF14, AC005477.1, RPL7AP4, RIMS1, IGHA1, MTND2P2, DCLRE1B, GNMT, ANP32AP1, SEC24C, ITGB8, STX16-NPEPL1, ADAM17, GARNL3, RP11-613G13.1, NSMAF, ANK2, SLC10A7, PCDHA12,
H2AP, IPO13, AP1B1P1, ZFP28, ANKRD34C, RCBTB1, IGDCC4, GYS1, GRIA3, AC107081.1, LRP1B, UBE2F-SCLY, FBXO8, RP11-241F15.9, RP4-595K12.1, PTF1A, BLK, MTND1P32, TMEM17, FBXW7, OR1B1, SLC25A51P3, XXBAC-BPGBPG24O18.1, RP1-290F12.3, IGKV1-8,
TBC1D3JP, CLDN12, RP11-747H12.3, CLASP2, MGAT5, SDCBPP1, BIVM-ERCC5, HLA-G, AC138517.6, TRAPPC11, QKI, CHUK, RFPL3S, SHC1P1, ITPR2, RPL23AP23, ELP1, DDX6, PSMC1P11, RP11-174N3.4, RHOQ, SNX2P2, RAI2, GLYAT, GNAI2P1,
LMO2, FUCA1, SLC25A43, RP11-119D9.4, EBI3, RP11-874G11.1, NPM1P17, DST, NAV3, HCAR2, NR1H2, RP11-115C21.4, SHC3, SCN3B, MAP1LC3BP1, NRXN1, HUWE1, IGKV2-30, BCRP1, DOLK, AC073109.2, TPI1P4, IGLV9-49, SGIP1, MSRA,
CPEB3, DPRXP1, DRD1, KLHL24, ZNF317, SLC8A1, HLA-K, KLRA1P, IGLV2-8, AJAP1, HNRNPDLP2, GLRA3, AP000593.5, MAP2, ADGRB3, DCLK1, TRAPPC8, RP11-42D20.1, FTH1P5, YIPF3, KCNJ6, DCTN5, B3GALNT1, SPI1, MICB

Transcription factor: HSF5 (heat shock transcription factor 5)
